# Borderline Lepromatous Leprosy

Organism: Homo sapiens
Source: Harmonizome dataset DisGeNET Gene-Disease Associations
Set type: disease
Association: gene-disease associations curated from genetic association studies
Measurement: genetic association by data aggregation from genome-wide association and other genetic association studies

Genes (7):
- FOXP3 (forkhead box P3)
- HLA-DQB1 (major histocompatibility complex, class II, DQ beta 1)
- IL2RA (interleukin 2 receptor subunit alpha)
- ISG20 (interferon stimulated exonuclease gene 20)
- MBL2 (mannose binding lectin 2)
- TBX21 (T-box transcription factor 21)
- TNF (tumor necrosis factor)

Link: https://www.disgenet.org/browser/0/1/0/C0343458
